Organism: Homo sapiens
Source: Alliance of Genome Resources disease annotations
Evidence codes: IAGP association of genotype and phenotype; IEA electronic annotation

Associated genes (3):
- IRF2BP1 (interferon regulatory factor 2 binding protein 1): implicated via orthology, IEA based on Pits (Dme)
- IRF2BP2 (interferon regulatory factor 2 binding protein 2): implicated via orthology, IEA based on Pits (Dme)
- IRF2BPL (interferon regulatory factor 2 binding protein like): implicated via orthology, IEA based on Pits (Dme) | implicated, IAGP

Disease: neurodevelopmental disorder with regression, abnormal movements, loss of speech, and seizures
A neurodegenerative disease that is characterized by neurodevelopmental regression that became apparent between 2 and 10 years of age after normal early development in most patients, although a few had mild early delays and that has material basis in heterozygous mutation in the IRF2BPL gene on chromosome 14q24.
Identifier: DOID:0081327
Synonyms: NEDAMSS
Parent terms: is a neurodegenerative disease; is a epilepsy; is a Neurodevelopmental Disorders
